Organism: Homo sapiens
Source: Harmonizome dataset GO Biological Process Annotations 2015
Set type: biological process

Genes (42):
ADAMTS18 ALOX12 ANXA2 APOE APOH C1QTNF1 CD34 CPB2 CYP4F12 CYP4F2 EDN1 F11 F12 F2 GP1BA GP5 HRG KLKB1 KNG1 KRT1 NOS3 PDGFA PDGFB PDGFRA PLAT
PLAU PLAUR PLG PRKCD PRKG1 PROC PROS1 SERPINB2 SERPINE1 SERPINE2 SERPINF2 SERPING1 THBD TMPRSS6 TSPAN8 UBASH3B VTN

Gene set: negative regulation of hemostasis
Any process that stops, prevents or reduces the frequency, rate or extent of hemostasis. (Gene Ontology, GO_1900047)
Link: http://amigo.geneontology.org/amigo/term/GO:1900047
